# Fanconi anemia complementation group L

Organism: Homo sapiens
Source: GenCC gene-disease validity submissions

Genes (1):
- FANCL (FA complementation group L): definitive (autosomal recessive, ClinGen) PMID:12973351 PMID:19405097; strong (autosomal recessive, Labcorp Genetics (formerly Invitae)) PMID:12973351 PMID:19405097; strong (autosomal recessive, Laboratory for Molecular Medicine); definitive (autosomal recessive, G2P) PMID:12973351 PMID:19405097; 2 more

Identifier: MONDO:0013566
